ZNF431 (zinc finger protein 431)
Homo sapiens, ChEA3 tissue library, colon

Content: genes co-expressed with the factor in samples of this tissue

Co-expressed genes (300):
ASB3, AGO3, HELB, TMEM212, RP11-307A17.2, MTO1, ZBTB8A, SLC35E3, ZNF26, KIAA1328, ZBTB8B, RPS6KA5, WDPCP, ZNF562, ADAMTSL3, SMAD2, ZNF8, NEDD4, METTL21A, FAM227A, ODF2L, ZSCAN30, FAM228B, CCDC125, ZNF426,
ZNF788P, WTIP, TMEM45A, MIPOL1, ZNF713, SAG, RPAP2, INTU, WDR31, ORC4, TMEM192, ZNF766, SCAI, MYLK3, TRIM72, ZNF793, MORC4, NRDE2, KCNB1, CA5B, CFAP97D1, FTO, ZNF445, PGBD4, CFAP54,
ZNF506, MAB21L3, CA5A, FRK, CYSLTR1, SSTR2, MLANA, CCDC122, ZNF527, CSPG4P12, NME7, FAM241A, SCD5, CLN5, KYNU, SLC36A2, AS3MT, ZNF850, ZNF554, ATXN3, KPNA5, CTD-2521M24.4, MMS22L, TBC1D32, SHISA9,
AP4S1, CFAP74, SOD2, RP11-586D19.1, P2RX5-TAX1BP3, ZNF430, LRCH3, USP8, ASTN2, HNRNPA1P54, NANOG, GABPB2, ZNF383, MORN3, TSPAN10, DNTTIP2, PIAS2, ZNF714, ZNF519, CRX, EYS, FAM221A, TCF23, XRCC2, ZNF891,
ZNF382, CYB5R5, LRRC57, HERC4, OLA1P3, ZNF791, ACBD7, ARSG, RAD51D, RP11-169L17.3, TRIM73, ZNF765, ZNF70, YIPF4, HTN3, C15orf40, CACNG8, MPV17L, CACNA1A, ZNF101, RNF115, TMEM182, CYP3A43, RILPL2, MCF2L2,
HTN1, ZNF557, CEACAM22P, AL023806.1, ATP9B, DDHD1, NPFFR1, RILPL1, AC110926.4, DMC1, DNAJC10, XPNPEP3, CYP4F8, DENND2C, TEX9, ZNF670-ZNF695, FAM153CP, TTC7B, NKAP, ATP6V0A2, TCTN1, CYP1A2, KCNG4, ZNF674, CCDC144A,
HYPK, C5AR2, AC004813.1, PKD1L2, KLRD1, ICA1L, ZNF347, ADAM32, RNFT2, SLC27A5, SFT2D2, USP33, LYRM4, ZNF280D, GRAMD4P3, AC017081.1, AC017081.3, SFXN2, SCAND2P, RP11-47I22.4, ZNF665, RP11-124L9.2, DNAAF1, C2orf81, PDE12,
CFAP92, ZNF483, IRGQ, INTS6, CNKSR3, CFAP251, METTL8, STK33, ZFP14, CRPPA, KIAA2012, ZNF667, ZNF726, USP49, RIPPLY3, CTC-281F24.3, CEP43, AC109486.1, TYW5, AP1M1, KAT7, SRD5A1, ARL10, DNAL1, SVOP,
ZNF37BP, SEC14L6, CATSPERG, POU5F2, SLC4A5, TMEM116, RP5-1000K24.2, RBM22P2, YAF2, ZNF774, TAF8, LDHAL6CP, HAP1, PCDHA4, RP11-124D2.7, GPALPP1, PLEKHA5, ZNF490, RP11-111M22.2, KIR3DX1, ODAPH, GALR1, PPIP5K2, RIMS2, YWHAQP5,
NEK5, RP11-646I6.3, MTRFR, ADGRD2, ORAI2, IMPG2, LCLAT1, CORIN, POLN, TRMT9B, AACS, PLEKHD1, TMEM78, AL354828.1, LIN28A, RP11-10O17.1, RP11-77H9.1, STK3, C8orf34, CA6, TRUB2, RP11-624J6.2, CFLAR, AC073333.1, SHC4,
RP4-701O16.5, SLC19A4P, OR7D2, TOGARAM2, SLC4A8, RPP14, ZDHHC15, FRRS1L, CHST12, ZNF716, ZNF169, LCA5L, CFAP107, ZNF419, ACOXL, C2orf92, KIF6, ASB18, CCL16, FSIP2, ZNF843, LYRM7, ZC3H8, ABRAXAS1, PUS7L,
CCDC30, CTC-539A10.7, UNC80, RP11-58E21.1, LRIG2, DLEU1, ABCA13, ZNF37A, GLB1L3, GPR82, CNR2, CCDC150, AF111168.1, RP11-570L14.1, STAC2, TCEANC2, TERB1, ZKSCAN3, OPA3, MIR9-1HG, CIMIP5, FGF13, RHD, GVQW1, MDM4
